Organism: Homo sapiens
Source: miEAA, GO Annotations indirect mature

microRNAs (30):
hsa-let-7b-5p hsa-miR-103a-3p hsa-miR-106a-3p hsa-miR-124-3p hsa-miR-16-5p hsa-miR-1915-5p hsa-miR-192-3p hsa-miR-193b-3p hsa-miR-208a-5p hsa-miR-208b-5p hsa-miR-299-3p hsa-miR-302c-5p hsa-miR-302f hsa-miR-3143 hsa-miR-340-5p hsa-miR-369-3p hsa-miR-374a-5p hsa-miR-374b-5p hsa-miR-4480 hsa-miR-4491 hsa-miR-4657 hsa-miR-4803 hsa-miR-496 hsa-miR-501-3p hsa-miR-502-3p
hsa-miR-5692b hsa-miR-5692c hsa-miR-6793-3p hsa-miR-6793-5p hsa-miR-7847-3p

microRNA set: kynurenine metabolic process (GO:0070189)
